Peyer's patch morphogenesis (GO:0061146)
Homo sapiens, miEAA, GO Annotations indirect mature

microRNAs (10):
hsa-miR-15a-5p, hsa-miR-31-5p, hsa-miR-192-5p, hsa-miR-195-5p, hsa-miR-129-5p, hsa-miR-218-5p, hsa-miR-215-5p, hsa-miR-29a-3p, hsa-miR-128-3p, hsa-miR-27b-3p
